neuropeptide Y receptor activity
Bos taurus, Gene Ontology annotations

Combining with neuropeptide Y to initiate a change in cell activity.

Identifier: GO:0004983
Parent terms: is a neuropeptide receptor activity
Child terms with annotated genes: peptide YY receptor activity (3); pancreatic polypeptide receptor activity (2)
Aspect: molecular function
Evidence codes: IEA electronic annotation

Genes annotated directly: enables, IEA (9):
PROKR1, NPY4R, GPR83, NPY1R, PRLHR, QRFPR, NPY5R, NPY2R, PROKR2
